Organism: Homo sapiens
Source: miEAA, miRBase Seed family mature

microRNAs (1):
hsa-miR-1284

microRNA set: CUAUACA
